Phenotype: tritocerebral commissure
Species: Drosophila melanogaster
Database: FlyBase phenotype annotations (phenotypic class, or the anatomical structure affected)
Description: Commissure of the adult tritocerebrum, formed by the terminals of the fibers ascending through the cervical connective that extend to either half of the tritocerebrum.
Identifier: FBbt:00004001
Parent terms: is a brain commissure; part of tritocerebral center

Genes whose perturbation gives this phenotype (3):
- lab (labial): lab<unspecified> PMID:9521896
- exd (extradenticle): exd<1> PMID:11180834
- comm (commissureless): comm<1> PMID:8582294
